chondroma
Rattus norvegicus, Alliance of Genome Resources disease annotations

A cell type benign neoplasm that is a cartilaginous tumor encapsulated with a lobular growing pattern.

Identifier: DOID:2602
Synonyms: central chondroma; chondromas; enchondroma; enchondromas
Parent terms: is a cell type benign neoplasm; is a Connective Tissue Neoplasms
Child terms with annotated genes: Chondromatosis (6); Osteochondroma (6)
Evidence codes: IEA electronic annotation

Associated genes (1):
- Ptpn11 (protein tyrosine phosphatase, non-receptor type 11): implicated via orthology, IEA based on PTPN11 (Hsa)

Further genes annotated to more specific terms (5):
Ext1, Ext2, Extl1, Extl3, Pth1r
